Gene set: LINC01629
Species: Homo sapiens
Database: Enrichr library lncHUB lncRNA Co-Expression
Set type: genes whose expression correlates most with the named gene across public RNA-seq samples
Resource: https://amp.pharm.mssm.edu/lnchub/

Genes (100):
ACER2, ADAD2, ADGRF4, ADIRF, ALS2CL, ANKRD65, ANXA8, ANXA8L1, AQP3, ARHGAP23, ASCC2, BLCAP, BTBD16, CAPNS2, CBY2, CLMB, COL7A1, CRYBG2, DGKA, DUSP7, ENTPD3, EVPL, GALNT1, GJB3, GJB4,
GJB5, GLTP, GNA15, GPR87, GRHL1, GRHL3, HAS3, HCAR2, HCAR3, HOXA1, ID1, IFITM10, IL1A, KCTD11, KRT7, KRTAP5-9, LAD1, LYPD3, MEAK7, MICALL1, MOB3C, MPZL2, NADSYN1, NECTIN1, NECTIN4,
NIPAL4, OR13A1, OR5M11, OR9K2, OVOL1, PADI3, PAQR7, PARD6G, PEDS1, PHLDB3, PIM1, PLA2G2F, PLEKHN1, PPP1R13L, PROM2, PTK6, RAPGEFL1, REEP4, RNF223, S100A11, SDC1, SEMA3F, SEMA4B, SERINC2, SLC38A2,
SNCG, SNX31, SPOCD1, SRC, SSH3, SYT8, SYTL1, TACSTD2, TBC1D3C, TBC1D3F, TBC1D3H, TBC1D3I, TBX6, TEAD3, TINAGL1, TMEM154, TMEM40, TNFAIP2, TNFRSF21, UPK1A, UPK1B, UPK2, USP31, WNT7B, ZNF440
